Prostate cance cell (PCC)
Therapeutic Target Database, clinical trial target



Drugs by highest clinical status
Phase 2: HE3235 (inhibitor)
